Relations of Homo sapiens ZMYND11 in MSigDB transcription factor motif sets, through Pathway Commons

ZMYND11 has its expression controlled by ZIC1; ZIC2; ZIC3.